Organism: Homo sapiens
Source: Harmonizome dataset CTD Gene-Chemical Interactions
Set type: chemical
Association: gene-chemical associations by manual literature curation
Measurement: association by literature curation

Genes (8):
- ADRB1 (adrenoceptor beta 1)
- ADRB2 (adrenoceptor beta 2)
- AOC1 (amine oxidase copper containing 1)
- CYP2D6 (cytochrome P450 family 2 subfamily D member 6 (gene/pseudogene))
- MAPK1 (mitogen-activated protein kinase 1)
- MAPK3 (mitogen-activated protein kinase 3)
- RGS3 (regulator of G protein signaling 3)
- RGS4 (regulator of G protein signaling 4)

Set: Timolol
1,2,5-Thiadiazole substituted at the 3 position by a 3-(tert-butylamino)-2-hydroxypropoxy group and at the 4 position by a morpholin-4-yl group. The (S)-(-) enantiomer, also known as timolol, is a beta-adrenergic antagonist and is used in the mangement of glaucoma, hypertension, angina pectoris and myocardial infarction, and for the prevention of migraine. (Chemical Entities of Biological Interest Ontology, CHEBI_39465)
Link: http://ctdbase.org/detail.go?type=chem&acc=D013999
